# multinucleate vegetative cell

Organism: Schizosaccharomyces pombe
Source: PomBase single-locus phenotype annotations

A physical cellular phenotype observed in the vegetative growth phase of the life cycle in which a cell contains more than one nucleus.

Genes whose perturbation gives this phenotype (6):
- ain1 (alpha-actinin): ain1-R216E (amino_acid_mutation, Overexpression, microscopy) PMID:27075176
- dma1 (mitotic spindle checkpoint ubiquitin ligase Dma1): dma1-GFP (fusion_or_chimera, Not assayed or wild type, microscopy) PMID:29975113
- mid1 (anillin-related medial ring protein Mid1): mid1delta (deletion, microscopy) PMID:15857958
- pdk1 (serine/threonine protein kinase Ppk21/Pdk1): pdk1delta (deletion, microscopy) PMID:15857958
- plo1 (Polo kinase Plo1): plo1-ts19 (partial_amino_acid_deletion, Not assayed or wild type, cell growth assay) PMID:12815070
- rlc1 (myosin II regulatory light chain Rlc1): rlc1delta (deletion, microscopy) PMID:11056543

Further genes annotated to more specific terms (96):
- spg1 (GTPase Spg1)
- mob1 (Sid2-Mob1 kinase complex regulatory subunit Mob1)
- cdc11 (SIN component scaffold protein cdc11)
- mga2 (IPT/TIG ankyrin repeat-containing transcription regulator)
- ulp1 (SUMO deconjugating enzyme Ulp1)
- sec6 (exocyst complex subunit Exo3)
- mis4 (adherin Mis4)
- hos2 (class 1 histone deacetylase Hos2)
- spt7 (SAGA complex bromodomain subunit Spt7)
- cdc7 (serine/threonine protein kinase SIN pathway Cdc7)
- pck1 (protein kinase C (PKC)-like Pck1)
- sec8 (exocyst complex subunit Exo4)
- spt8 (SAGA complex subunit Spt8)
- byr4 (two-component GAP Byr4)
- ace2 (DNA-binding transcription factor Ace2)
- grn1 (GTPase Grn1)
- lsd1 (histone demethylase SWIRM1)
- etd1 (Spg1-binding protein Etd1)
- dre4 (splicing-associated factor Dre4)
- wos2 (p23 chaperone protein wos2)
- ckb1 (CK2 family regulatory subunit Ckb1)
- stg1 (SM22/transgelin-like actin-modulating protein Stg1)
- myo2 (myosin II heavy chain myo2)
- nrm1 (protein nrm1)
- bir1 (survivin Bir1)
- mbx1 (DNA-binding transcription factor, MADS-box Mbx1)
- dss1 (proteasome regulatory particle lid subunit Dss1)
- chs2 (chitin synthase-like protein 2)
- ucp3 (GTPase-activating protein Ucp3)
- pab1 (serine/threonine protein phosphatase PP2A regulatory subunit B-55 Pab1)
- sbp1 (Ran GTPase-binding protein Sbp1)
- cdc8 (tropomyosin)
- atf1 (Atf-CREB family transcription factor Atf1)
- pxl1 (paxillin-like protein Pxl1)
- rpb7 (DNA-directed RNA polymerase II subunit Rpb7)
- lkh1 (dual-specificity)
- myo1 (myosin I myo1)
- sec9 (protein transport protein)
- sep1 (DNA-binding forkhead transcription factor Sep1)
- lsd2 (histone demethylase SWIRM2)
- rho1 (Rho family GTPase Rho1)
- clp1 (Cdc14 family protein phosphatase Clp1)
- cdc3 (profilin)
- cdc14 (SIN component Cdc14)
- adf1 (cofilin)
- fim1 (fimbrin)
- mkh1 (MEK kinase (MEKK) Mkh1)
- adn3 (transcription factor Adn3)
- pkd2 (plasma membrane TRP-like calcium ion channel Pkd2)
- sid4 (SIN component scaffold protein Sid4)
- mpg1 (mannose-1-phosphate guanyltransferase Mpg1)
- sds23 (protein sds23)
- sec10 (exocyst complex subunit Sec10)
- cdc4 (myosin II light chain cdc4)
- pmh1 (transcription factor TFIIK complex ubiquitin-protein ligase E3 subunit, Pmh1)
- arp3 (ARP2/3 actin-organizing complex actin-related protein subunit Arp3)
- fkh2 (DNA-binding forkhead transcription factor Fkh2)
- ppc89 (protein Ppc89)
- rad24 (14-3-3 protein Rad24)
- spt20 (SAGA complex subunit Spt20)
- nuc2 (anaphase-promoting complex TPR lobe subcomplex subunit Apc3)
- nda3 (beta-1 tubulin)
- ppb1 (calcium-dependent serine/threonine protein phosphatase calcineurin catalytic subunit Ppb1)
- pom2 (DYRK family protein kinase Pom2)
- bgs1 (primary septum and spore wall linear 1,3-beta-glucan synthase catalytic subunit Bgs1)
- cdc12 (cytokinetic formin Cdc12)
- mog1 (Ran GTPase-binding protein Mog1)
- rgf3 (RhoGEF for Rho1, Rgf3)
- rng2 (IQ motif containing GTPase activating protein)
- rng3 (UCS-domain protein Rng3)
- sid1 (PAK-like GC kinase Sid1)
- cdt1 (DNA replication licensing factor Cdt1)
- nak1 (PAK-like kinase Nak1)
- hif2 (Set3 complex subunit Hif2)
- act1 (actin)
- cdc15 (F-BAR domain protein Cdc15)
- cdc16 (two-component GAP Cdc16)
- mcs2 (transcription factor TFIIH complex cyclin Mcs2)
- orb6 (serine/threonine protein kinase Orb6)
- rst2 (DNA-binding transcription factor, glucose starvation sensing, Rst2)
- wee1 (protein kinase Wee1)
- sgf73 (SAGA complex deubiquitinating submodule subunit Sgf73)
- myp2 (Myo3-like myosin II heavy chain myp2)
- scw1 (RNA-binding protein Scw1)
- noc3 (Noc2p-Noc3p complex subunit Noc3)
- lsk1 (P-TEFb-associated cyclin-dependent protein kinase Lsk1)
- skb15 (p21-activated protein kinase inhibitor Skb15)
- csc1 (FHA domain-containing protein)
- mcs6 (transcription factor TFIIH associated cyclin-dependent protein kinase Mcs6)
- sid2 (serine/threonine protein kinase (NDR family) Sid2)
- imp2 (F-BAR domain protein Imp2)
- shk1 (PAK-like kinase Shk1)
- naa25 (NatB N-acetyltransferase complex regulatory subunit Naa25)
- par1 (serine/threonine protein phosphatase PP2A regulatory subunit B-56 Par1)
- erg4 (C-24(28) sterol reductase Erg4)
- lsg1 (Lsk1 complex gamma subunit lsg1)

Identifier: FYPO:0000061
Synonyms: multinucleate cells during vegetative growth; multiple nuclei during vegetative growth
Parent terms: is a abnormal subcellular component during vegetative growth; is a multinucleate
Child terms with annotated genes: elongated multinucleate vegetative cell (73); binucleate vegetative cell (28); multinucleate multiseptate vegetative cell (62); tetranucleate vegetative cell (2); elongated tetranucleate vegetative cell (15); tetranucleate vegetative cell with fragmented septum (4); inviable multinucleate aseptate vegetative cell (21); swollen multinucleate vegetative cell (10); inviable stubby multinucleate vegetative cell (1)
